Gene list: MP_ABNORMAL_FAT_CELL_RESPIRATION
Species: Mus musculus
Database: MSigDB 2026.2.Mm, Mammalian Phenotype Ontology
Description: anomaly in any fat-storing cell in the enzymatic release of energy from organic compounds (especially carbohydrates and fats) which either requires oxygen (aerobic respiration) or does not (anaerobic respiration)
Exact source: MP:0014904

Members (7):
Acadvl, Bscl2, Cers6, Ctf1, Esrra, Lmna, Sat1
